increased punctate nuclear protein localization
Schizosaccharomyces pombe, PomBase single-locus phenotype annotations

A cell phenotype in which a protein is localized to discrete regions in the nucleus, visible as foci or dots by microscopy, to a greater extent observed than in normal (wild type) cells.

Identifier: FYPO:0005116
Synonyms: increased protein localization to nuclear puncta; increased punctate nuclear protein localisation; increased punctate nuclear protein localization during vegetative growth
Parent terms: is a mislocalized protein during vegetative growth
Child terms with annotated genes: increased punctate nuclear protein localization during cellular response to ionizing radiation (1)

Genes whose perturbation gives this phenotype (3):
- mug135 (protein mug135): CCtet-linker-NLS-tdk1C (fusion_or_chimera, Not assayed or wild type, microscopy) PMID:39485800
- pcf1 (histone H3-H4 chaperone, CAF assembly factor (CAF-1) complex subunit A Pcf1): pcf1-ED* (amino_acid_mutation, Not assayed or wild type, microscopy) PMID:38376141
- rna14 (cleavage and polyadenylation specificity factor complex subunit Rna14): rna14-11 (amino_acid_mutation, Not assayed or wild type, microscopy) PMID:26581324

Further genes annotated to more specific terms (1):
- cdc13 (G2/M B-type cyclin Cdc13)
